Organism: Homo sapiens
Source: Alliance of Genome Resources disease annotations
Evidence codes: IAGP association of genotype and phenotype

Associated genes (1):
- GJB3 (gap junction protein beta 3): implicated, IAGP

Disease: erythrokeratodermia variabilis et progressiva 1
An erythrokeratodermia variabilis that has material basis in heterozygous, homozygous, or compound heterozygous mutation in GJB3 on 1p34.3.
Identifier: DOID:0111195
Synonyms: EKVP1
Parent terms: is a erythrokeratodermia variabilis; is a autosomal dominant disease; is a autosomal recessive disease
